CAL-78
Homo sapiens, Harmonizome dataset COSMIC Cell Line Gene Mutation Profiles

Set type: cell line
Association: gene-cell line associations by mutation of gene in cell line
Measurement: gene mutation by data aggregation

Genes (441):
A1CF, ABCA13, ABCC5, ABCC8, ABLIM3, ACOD1, ACOT11, ADAMTS17, ADAR, ADGB, ADGRV1, AFF2, AGTPBP1, AKAP8, AKAP9, ALDH18A1, ALDH1L1, ALG13, ANO4, ANO5, ANXA13, ANXA4, APOO, ARAP3, ARNT2,
ATAD2, ATM, ATP10A, ATP2A3, ATP4A, ATXN7L1, AZGP1, BAHCC1, BAX, BCAP29, BICD1, BLOC1S4, BPNT1, CACNA1D, CACNA1I, CACNA1S, CAMTA1, CAPN9, CASP8AP2, CASQ2, CBX4, CCDC138, CCDC191, CCDC24, CCDC51,
CCDC68, CCDC85A, CCDC88C, CCDC97, CCIN, CD163, CD163L1, CD300A, CD5, CDH19, CDH23, CDH7, CDHR1, CDK18, CELA3A, CEP295, CETN1, CFAP45, CFAP57, CHML, CIRBP, CKM, CLCN7, CLTCL1, CNST,
CNTN1, COG7, COL15A1, COL17A1, COL19A1, COL4A5, COL9A1, COX5A, CPSF6, CR1, CRISP3, CTNNA3, CTNND1, CTNND2, CTU1, CYP2A7, D2HGDH, DCST2, DDX55, DENND1B, DENND2A, DENND2C, DGKB, DHX32, DHX37,
DIS3, DLG5, DMWD, DNAH10, DNAH11, DNAH14, DNAH9, DNASE1, DNER, DNMT3L, DPPA3, DPY19L2, DPYD, DRD2, DST, DTNB, DUSP18, EEF2, EGFLAM, EHMT1, EIF2B5, ENTPD3, EPB41L4A, EPHB2, EPHX2,
EPRS1, EPS15, EPS8L3, ERMAP, EZH2, FAIM, FAM151A, FAM90A20, FANCD2, FAT2, FBN1, FBXL13, FCGBP, FDXACB1, FGD6, FHAD1, FMN2, FMO2, FSCB, FUBP3, GBP6, GFM2, GGT5, GLB1L3, GLIS1,
GLRA3, GNA14, GOLGA8B, GPATCH2, GPR50, GPR84, GPRIN3, GRIK4, GRK7, H3-4, HDC, HINFP, HK3, HOXD1, HPS4, HRNR, HSD17B4, HYDIN, IFIH1, IGFALS, IGSF9, IL17RD, IL7R, INCENP, INTS6L,
ITGB1, ITGB3, ITK, JAM2, KCNH6, KCNK7, KCNMA1, KCNN1, KDM2A, KDM4B, KIAA1217, KIAA1671, KIF21A, KIR2DS4, KIR3DL1, KIR3DL2, KIR3DL3, KIR3DX1, KLRK1, KREMEN1, KRT6C, KRTAP5-2, KRTAP9-9, LAMA1, LAMA4,
LAMB4, LAPTM4B, LATS1, LILRA1, LINS1, LRBA, LRGUK, LRRC56, LRTM2, LUZP2, MACF1, MAGEA3, MAP3K4, MARCHF6, MC5R, MECOM, METTL14, MICALL2, MINDY4, MMACHC, MMP13, MMP16, MMP21, MMP26, MON1B,
MPI, MRPS15, MS4A1, MS4A4A, MSLN, MTMR8, MTMR9, MTO1, MTUS2, MUC4, MUC5AC, MUC5B, MUC6, MYBPC2, MYL7, MYO1F, MYOM2, NBEA, NBN, NCR2, NDST2, NEB, NEDD4L, NEK5, NEK8,
NFE2, NHLRC3, NIN, NKAPL, NLGN4Y, NLRP5, NLRP8, NOC2L, NOC4L, NOTCH2, NOTCH3, NPTX2, NR1H4, NRAP, NRG1, NT5DC1, NT5E, NTHL1, NUDT8, NWD1, NXF3, OBSCN, OR2J2, OR4C11, OR4K14,
OR5D18, OR7E5P, PALS2, PANX3, PAOX, PARP8, PCDH1, PCDHB18P, PCNT, PDE4DIP, PDE7A, PDGFB, PDGFRA, PDHA1, PDPR, PFKL, PGR, PHC1P1, PHKB, PHLPP2, PIDD1, PIK3CG, PLAA, PLCG2, PLCH1,
PLCH2, PLD1, PLEKHA8, POU5F2, PPFIA3, PPP1R16B, PPP2R5A, PPP4R3B, PRICKLE1, PRPS1L1, PRR23A, PRSS1, PSME1, PTGS1, PTPRH, PXMP2, RAB3IP, RANBP2, RASL10B, RBBP6, RFX3, RHCE, RLN2, RNF145, ROCK1,
RORC, RPS6KA1, RPS6KC1, RREB1, RSPH6A, RTN4, RUNX1, RYR1, RYR2, SAGE1, SAMD7, SARDH, SBF1, SCAF11, SCG3, SCIN, SCN1A, SCN5A, SCYL3, SDHA, SEC24D, SERINC2, SERPIND1, SF3A1, SGMS2,
SGSM1, SH2D7, SLAIN1, SLC12A2, SLC22A8, SLC4A3, SLC6A16, SLC6A18, SNCAIP, SNTB1, SNTB2, SNTG1, SOX5, SPAG9, SPATA20, SPEF2, SPEN, SPIN4, SPTBN1, SPTY2D1, SRRM2, SSBP2, SSX6P, ST18, STK32C,
STOML2, STOX1, SUZ12, SYT7, SYTL2, TBC1D24, TBX10, TDRD1, TENM1, TENM2, TENM4, TENT5C, TFAP2D, TGFBRAP1, THOP1, TIAM1, TIPARP, TMEM240, TMPRSS11F, TMPRSS6, TNRC6A, TP53, TPH2, TPSD1, TSEN2,
TSKS, TSPAN33, TTBK2, TTLL9, UBTD2, UGT2A1, UNC79, UPF2, UQCC1, USP5, UTP18, VGLL1, VIL1, VN2R1P, VPS54, WDR72, WIZ, YAP1, YLPM1, ZACN, ZBTB21, ZBTB49, ZBTB5, ZFAND4, ZFYVE1,
ZFYVE26, ZNF217, ZNF287, ZNF304, ZNF318, ZNF432, ZNF446, ZNF480, ZNF534, ZNF572, ZNF587, ZNF606, ZNF648, ZNF845, ZNF91, ZSCAN5DP
